SDZ 220-040
Homo sapiens, Probes & Drugs

Targets (10):
- ALDH1A1 (aldehyde dehydrogenase 1 family member A1): biochemical pActivity 4.4
- ALOX15 (arachidonate 15-lipoxygenase): biochemical pActivity 4.9
- CYP1A2 (cytochrome P450 family 1 subfamily A member 2): biochemical pActivity 4.7
- CYP2C19 (cytochrome P450 family 2 subfamily C member 19): biochemical pActivity 5.1
- CYP2C9 (cytochrome P450 family 2 subfamily C member 9): biochemical pActivity 4.7
- FFP: biochemical pActivity 4.1
- HPGD (15-hydroxyprostaglandin dehydrogenase): biochemical pActivity 4.45
- HSD17B10 (hydroxysteroid 17-beta dehydrogenase 10): biochemical pActivity 4.9
- MAPK1 (mitogen-activated protein kinase 1): biochemical pActivity 4.5
- TSHR (thyroid stimulating hormone receptor): biochemical pActivity 4.6
